Organism: Homo sapiens
Source: Harmonizome dataset Pathway Commons Protein-Protein Interactions
Set type: interacting protein
Association: protein-protein associations from low-throughput or high-throughput protein-protein interaction data
Measurement: association by data aggregation

Genes (2):
- GRK6 (G protein-coupled receptor kinase 6)
- E2F4 (E2F transcription factor 4)

Gene list: CCRL2
chemokine (C-C motif) receptor-like 2. This gene encodes a chemokine receptor like protein, which is predicted to be a seven transmembrane protein and most closely related to CCR1. Chemokines and their receptors mediated signal transduction are critical for the recruitment of effector immune cells to the site of inflammation. This gene is expressed at high levels in primary neutrophils and primary monocytes, and is further upregulated on neutrophil activation and during monocyte to macrophage differentiation. The function of this gene is unknown. This gene is mapped to the region where the chemokine receptor gene cluster is located. [provided by RefSeq, Jul 2008] (NCBI Entrez Gene Database, 9034)
Link: http://www.ncbi.nlm.nih.gov/gene/9034
